cellular response to cycloheximide
Homo sapiens, Gene Ontology annotations

Any process that results in a change in state or activity of a cell (in terms of movement, secretion, enzyme production, gene expression, etc.) as a result of a cycloheximide stimulus. Cycloheximide (actidione) is an antibiotic produced by some Streptomyces species which interferes with protein synthesis in eukaryotes.

Identifier: GO:0071409
Synonyms: cellular response to actidione
Parent terms: is a response to cycloheximide; is a cellular response to alcohol; is a cellular response to ketone; is a cellular response to nitrogen compound
Aspect: biological process
Evidence codes: IEA electronic annotation

Genes annotated directly (1):
- XRN1 (5'-3' exoribonuclease 1): involved in, IEA
